narcolepsy
Mus musculus, Mouse Genome Informatics, Mammalian Phenotype annotations of single-gene genotypes

recurring episodes of sleep during normal waking hours and often disrupted sleep during normal sleeping period; often accompanied by cataplexy, sleep paralysis and hallucinations

Identifier: MP:0005279
Parent terms: is a abnormal sleep pattern

Genes whose perturbation gives this phenotype (3):
- Ebf2 (early B cell factor 2): Ebf2<tm1Ddr>/Ebf2<tm1Ddr> PMID:21435382
- Hcrt (hypocretin): Hcrt<tm1Ywa>/Hcrt<tm1Ywa> PMID:10481909; Hcrt<tm1Ywa>/Hcrt<tm1Ywa> PMID:12797957
- Hcrtr2 (hypocretin (orexin) receptor 2): Hcrtr2<tm1Ywa>/Hcrtr2<tm1Ywa> PMID:12797957; Hcrtr2<tm1Tesc>/Hcrtr2<tm1Tesc> PMID:21368172
